# Vaccinia virus Ankara serine proteinase inhibitor / SPI-2 f2

Organism: Homo sapiens
Source: Enrichr library Virus-Host PPI P-HIPSTer 2020
Set type: human proteins that interact, or are predicted to interact, with a virus or viral protein
Resource: http://phipster.org/

Genes (118):
- WASF1 (WASP family member 1)
- MASP2 (MBL associated serine protease 2)
- PRSS8 (serine protease 8)
- WAS (WASP actin nucleation promoting factor)
- GZMM (granzyme M)
- HGFAC (HGF activator)
- GNAI1 (G protein subunit alpha i1)
- MSN (moesin)
- DTX1 (deltex E3 ubiquitin ligase 1)
- SUB1 (SUB1 regulator of transcription)
- RAD23B (RAD23 nucleotide excision repair protein B)
- KLK7 (kallikrein related peptidase 7)
- TMPRSS11B (transmembrane serine protease 11B)
- STAT1 (signal transducer and activator of transcription 1)
- SERPINE2 (serpin family E member 2)
- ARHGAP17 (Rho GTPase activating protein 17)
- RACK1 (receptor for activated C kinase 1)
- TMPRSS9 (transmembrane serine protease 9)
- ARRB2 (arrestin beta 2)
- HSPA4 (heat shock protein family A (Hsp70) member 4)
- SRPK2 (SRSF protein kinase 2)
- VARS1 (valyl-tRNA synthetase 1)
- TMPRSS11A (transmembrane serine protease 11A)
- PFAS (phosphoribosylformylglycinamidine synthase)
- GSK3B (glycogen synthase kinase 3 beta)
- PDE4D (phosphodiesterase 4D)
- TP53 (tumor protein p53)
- LPA (lipoprotein(a))
- TRIM28 (tripartite motif containing 28)
- KLK6 (kallikrein related peptidase 6)
- TMPRSS11D (transmembrane serine protease 11D)
- HPN (hepsin)
- CD4 (CD4 molecule)
- COBL (cordon-bleu WH2 repeat protein)
- HSPA8 (heat shock protein family A (Hsp70) member 8)
- APP (amyloid beta precursor protein)
- ATM (ATM serine/threonine kinase)
- EVL (Enah/Vasp-like)
- ELAVL1 (ELAV like RNA binding protein 1)
- VCPIP1 (valosin containing protein interacting protein 1)
- PDCD1LG2 (programmed cell death 1 ligand 2)
- PRSS3P2 (PRSS3 pseudogene 2)
- KLK10 (kallikrein related peptidase 10)
- EGFR (epidermal growth factor receptor)
- SERPINI1 (serpin family I member 1)
- GZMB (granzyme B)
- AZU1 (azurocidin 1)
- FRMD8 (FERM domain containing 8)
- PRSS45P (serine protease 45, pseudogene)
- SH2B2 (SH2B adaptor protein 2)
- SRC (SRC proto-oncogene, non-receptor tyrosine kinase)
- PRSS3 (serine protease 3)
- MEX3C (mex-3 RNA binding family member C)
- USP39 (ubiquitin specific peptidase 39)
- PROC (protein C, inactivator of coagulation factors Va and VIIIa)
- UBD (ubiquitin like modifier D)
- ARHGEF4 (Rho guanine nucleotide exchange factor 4)
- LCP2 (lymphocyte cytosolic protein 2)
- B2M (beta-2-microglobulin)
- SQSTM1 (sequestosome 1)
- DTX3 (deltex E3 ubiquitin ligase 3)
- MRPL45 (mitochondrial ribosomal protein L45)
- SERPINB12 (serpin family B member 12)
- DIAPH1 (diaphanous related formin 1)
- ABI1 (abl interactor 1)
- GZMH (granzyme H)
- PRSS36 (serine protease 36)
- TBP (TATA-box binding protein)
- ITGA7 (integrin subunit alpha 7)
- CTRB1 (chymotrypsinogen B1)
- KLK12 (kallikrein related peptidase 12)
- NXF3 (nuclear RNA export factor 3)
- TMPRSS11F (transmembrane serine protease 11F)
- TPSB2 (tryptase beta 2)
- FASLG (Fas ligand)
- EP300 (EP300 lysine acetyltransferase)
- PROZ (protein Z, vitamin K dependent plasma glycoprotein)
- SUMO2 (small ubiquitin like modifier 2)
- CADPS2 (calcium dependent secretion activator 2)
- TMPRSS11E (transmembrane serine protease 11E)
- SERPINC1 (serpin family C member 1)
- DAAM1 (dishevelled associated activator of morphogenesis 1)
- PAMR1 (peptidase domain containing associated with muscle regeneration 1)
- EZR (ezrin)
- ELANE (elastase, neutrophil expressed)
- CTSG (cathepsin G)
- F10 (coagulation factor X)
- NPM1 (nucleophosmin 1)
- PSMD4 (proteasome 26S subunit ubiquitin receptor, non-ATPase 4)
- MYC (MYC proto-oncogene, bHLH transcription factor)
- CSNK2A1 (casein kinase 2 alpha 1)
- KLK14 (kallikrein related peptidase 14)
- ST14 (ST14 transmembrane serine protease matriptase)
- KLK3 (kallikrein related peptidase 3)
- FMNL1 (formin like 1)
- JAK1 (Janus kinase 1)
- VCAM1 (vascular cell adhesion molecule 1)
- UBC (ubiquitin C)
- SERPINA5 (serpin family A member 5)
- TMPRSS15 (transmembrane serine protease 15)
- HSPA5 (heat shock protein family A (Hsp70) member 5)
- F9 (coagulation factor IX)
- TPSAB1 (tryptase alpha/beta 1)
- PLAU (plasminogen activator, urokinase)
- PRSS1 (serine protease 1)
- ITGA4 (integrin subunit alpha 4)
- ARHGEF11 (Rho guanine nucleotide exchange factor 11)
- CD8A (CD8 subunit alpha)
- PRSS2 (serine protease 2)
- GRB2 (growth factor receptor bound protein 2)
- TMEFF2 (transmembrane protein with EGF like and two follistatin like domains 2)
- KLK2 (kallikrein related peptidase 2)
- STAT3 (signal transducer and activator of transcription 3)
- FN1 (fibronectin 1)
- PRTN3 (proteinase 3)
- BAG3 (BAG cochaperone 3)
- CTRB2 (chymotrypsinogen B2)
- SERPIND1 (serpin family D member 1)
